# Entinostat

Organism: Homo sapiens
Source: DSigDB
Evidence: ChEMBL activity

Targets (6):
- HDAC2 (histone deacetylase 2)
- HDAC4 (histone deacetylase 4)
- HDAC7 (histone deacetylase 7)
- HDAC6 (histone deacetylase 6)
- HDAC1 (histone deacetylase 1)
- CFTR (CF transmembrane conductance regulator)
